neuron apoptotic process
Caenorhabditis elegans, Gene Ontology annotations

Any apoptotic process in a neuron, the basic cellular unit of nervous tissue. Each neuron consists of a body, an axon, and dendrites. Their purpose is to receive, conduct, and transmit impulses in the nervous system.

Identifier: GO:0051402
Synonyms: apoptosis of neuronal cells; apoptosis of neurons; neuron programmed cell death by apoptosis; neuronal cell apoptosis; neuronal cell programmed cell death by apoptosis; programmed cell death of neuronal cells by apoptosis
Parent terms: is a apoptotic process
Aspect: biological process
Evidence codes: IBA biological aspect of ancestor; IGI genetic interaction; IMP mutant phenotype

Genes annotated directly (4):
- cdk-5 (Cyclin-dependent-like kinase 5): involved in, IBA
- eor-1 (C2H2-type domain-containing protein;Zinc finger protein): involved in, IMP PMID:15355793
- ham-1 (Stork-head box protein ham-1): involved in, IMP PMID:18505863; IGI with ced-4 PMID:26703426; IGI with ced-4 PMID:28659600
- tbx-2 (T-box protein 2): involved in, IMP PMID:18505863
